Adult hypophosphatasia
Homo sapiens, Orphanet rare diseases and associated genes

A moderate form of hypophosphatasia (HPP) characterized by adult onset osteomalacia, chondrocalcinosis, osteoarthropathy, stress fractures and dental anomalies.

Identifier: ORPHA:247676
Parent terms: is a Hypophosphatasia; is a Rare disease with odontological manifestation

Associated genes (1):
- ALPL (alkaline phosphatase, biomineralization associated): disease-causing germline mutation(s) (loss of function), PMID:10737975 PMID:17916236 PMID:20301329
